mitochondrial outer membrane permeabilization involved in programmed cell death (GO:1902686)
Mus musculus, miEAA, GO Annotations indirect mature

microRNAs (8):
- mmu-miR-30b-3p
- mmu-miR-329-3p
- mmu-miR-34b-5p
- mmu-miR-362-3p
- mmu-miR-466f-3p
- mmu-miR-466q
- mmu-miR-467f
- mmu-miR-669c-3p
